Organism: Homo sapiens
Source: ChEA3 tissue library, ovary
Content: genes co-expressed with the factor in samples of this tissue

Co-expressed genes (300):
KRTAP2-3, CDC42EP2, NKX2-8, VIM, TWIST2, NOC4L, TMEM171, AP2S1, PERM1, CLMB, CDC20, PLEK2, GAPDH, TUBA1C, G0S2, BAX, TEAD4, EMP3, NUDC, PSMD2, LRRC20, FOSL1, ECSCR, CDCA4, WNT5B,
RP11-466G12.2, FJX1, MARCHF4, ATAD3A, MRTO4, FOXL1, WRAP53, RP11-810D13.1, PHF19, TOE1, MSANTD3, FOXD1, TIE1, PYY2, CCDC86, SENP3-EIF4A1, GNA15, CDH4, SWI5, CTB-60B18.6, MGLL, PNP, TBC1D2, KRT33B, CAVIN3,
FXN, RP11-573D15.1, S100A16, PITX1, GPRIN1, MRPS2, URM1, SLX9, C11orf68, KIF2C, NTSR1, AL161905.1, SGTA, EIF5A, PSMC3, PKN3, BCAR3, PSMB7, TAX1BP3, MRPL37, IFRD2, MT2A, APCDD1L, EBNA1BP2, DOHH,
DPM2, SLC20A1, OXCT2, SHISA8, RUVBL2, NCLN, RPSAP22, ENTR1, MICALL1, B4GALT2, PINX1, BOP1, GRWD1, NTF6G, SNX18P26, TOMM40, AXL, SMTN, SYDE1, KRTAP4-16, REXO2, CNRIP1, SF3A3, MPDU1, RPS15P5,
TIMM22, RP4-803A2.2, VSTM1, CLTB, WDR77, CGB8, HMGA1, TUBA1B, ATP5MC1P4, RGS20, PARVB, CTB-60B18.15, EGFL7, ENG, AC037482.2, H2AX, AEN, RRS1, RP13-685P2.7, MRPL23, CTD-2372A4.1, RHOF, MRPL54, ATOX1, PLK1,
POP1, SH2D5, ME3, LGALS1, LAMB3, ZNF787, TNFRSF12A, TSPO, NLE1, RP11-174O3.3, FOXM1, BAIAP2L2, PDF, ADRB2, IQCJ-SCHIP1, GPR176, MAPKAP1, TMEM250, TTC4, CDCA8, PROSER2, RP3-461F17.3, TSPAN4, RGS10, HDGFP1,
MON1A, CAVIN1, AGPAT2, FEN1, SSNA1, CGB3, MCIDAS, DDX56, UCK2, RRAS2, RP11-269M20.1, BUB3, TNFRSF10D, DRG2, RPS15, RPSAP13, SRM, GADD45GIP1, ZMYND19, DTYMK, ORAI1, POLDIP2, CCDC137, SNAPC2, BASP1,
ERCC1, DAZAP1, MED19, EIF3G, ADM5, PAXX, DDB2, POLR3G, CSTF2, SNRPA, RP11-673C5.1, OVCA2, CHCHD2P11, MT1L, NUDT5, RP4-800M22.1, PFN1P3, UQCRBP2, COTL1, FDX2, RFTN1, RP11-561B11.2, ESM1, ELOVL1, EMC8,
GSTO1, CDC37, TMEM158, WDR5, UAP1, EIF2S2, ELAC2, CYP51A1P3, RAB3B, C8orf58, BNIP1, CDT1, LAYN, ACTRT3, RAET1K, MAPKAPK3, ZNF602P, SSR3, CTB-60B18.10, RRP7A, MYEOV, FRMD6, TCOF1, FCF1P7, LMNB2,
CCNH, GABBR2, SOCS1, PLD6, RP11-98D18.7, SIRT6, TUBB4B, MCM5, RGMB, TGM2, NT5C, AF131216.1, RECQL4, EIF4EBP1, ANXA6, MRPS24, TMEM109, PLAU, KTI12, ATP1B3, HROB, HAUS7, AC008592.3, GPS2, MCRS1,
EXOSC4, C1orf50, NMT1, CLPP, SPATA24, PCNPP3, TUBG1, AP2M1, CISD3, CLDN11, TOMM34, CCNB1, ZNF668, KCNJ5-AS1, CENPM, MRM3, TLCD3A, TK1, SLC35G2, METAP2, RPSA2, RAN, PKMYT1, CDC25A, WDR18,
SMYD5, MSRA, FAM167A, SF3A2, DLC1, RANGAP1, TRAF2, CCDC80, HRAS, RPL13AP20, RUSC2, BAG2, PA2G4, AARSD1, NUTF2, ERAL1, RP11-309L24.6, KCNE5, RNF19BPX, PEAR1, PSMB3, RAB11FIP5, PTGDR2, SLC52A2, LA16C-13E4.3

Transcription factor: BATF3 (basic leucine zipper ATF-like transcription factor 3)
